Splat_400, allen brain
Homo sapiens, Human Reference Atlas ASCT+B tables

Located in: gray matter of forebrain
Organ: allen brain
References: Siletti, Kimberly et al. 2022. "Transcriptomic diversity of cell types across the adult human brain." bioRxiv. https://doi.org/10.1101/2022.10.12.511898; https://doi.org/10.1101/2022.10.12.511898

Gene markers (2):
- SLC5A7 (solute carrier family 5 member 7)
- LHX8 (LIM homeobox 8)
